# ARGFX (arginine-fifty homeobox)

Organism: Homo sapiens
Source: ChEA3 tissue library, brain
Content: genes co-expressed with the factor in samples of this tissue

Co-expressed genes (300):
CCNL1, FCGR2A, CHCHD2P7, WDR31, TAF1D, ARGFXP1, HES7, SAA3P, SLC25A20P1, RABGGTB, RP11-69I13.1, OR5BA1P, WIZP1, IL33R, AP000435.3, FABP4, GIMAP3P, S1PR3, MBL2, CSF2RB, RP3-341D10.1, ZNF221, GAPDHP38, RP11-113K21.1, ZBTB48,
TMC5, ZNF75A, ADCY9, PABPC1P1, RP11-440J4.2, RP11-140L24.4, HOXA10-HOXA9, ESM1, EEF1A1P6, DDI1, OR56A5, ICAM2, RP11-333E13.2, RP11-934B9.3, ELMO2P1, GLYATL1B, RPL3P13, ZNF883, MCM6, FGF16, ANKRD26P1, ATP5MC3, VSTM1, EMCN, PRR14L,
AC005517.3, CSKMT, DIPK2B, TIMM9P3, TMEM107, IPO9, TPM3P4, ZNF227, RP11-693N9.2, AC002543.2, AC010731.6, TRIM77, MKLN1, CD93, SCAND3, CEP95, RP3-435K13.1, HMGB3P4, KCTD9P3, TUT4, BMX, PRDM7, DUX4L26, CDC14A, EXO5,
COA5, RP11-219I21.1, MARCKSL1P2, HSD17B2, MLLT10, KLRB1, DNAJB7, TGM5, CPA3, PRR29, CASP4, KRT18P20, RP11-632C17__A.1, RP11-101E5.7, RBMX, ADGRD1, SLC16A10, MTND2P38, ZNF491, XXBAC-B562F10.12, RP11-375N9.2, TFEC, TNFSF4, SPATA31D1, TNFSF15,
EZH2, ZNF665, HSPE1P1, TRIM26, DYRK2, RP11-355O1.7, LYL1, BCL6B, RP11-757G14.3, HYAL4, DEFB122, ZNF555, RP11-62H7.2, ABITRAM, BRIP1, IGF1, RAB3IP, ADH1A, RP11-986E7.2, GAPDHP75, RP11-454L9.2, AC073143.1, ROBO4, HELLS, GFI1B,
OR10B1P, DBP, NMNAT1P2, RPLP0P7, PPP1R2C, AL354828.1, APOM, IARS2P1, AL353662.1, SPMIP11, RPS15AP10, SPRR4, NUP58P1, OR10G6, EEF1A1P5, KRTAP6-3, USP9YP25, LMNTD1, FAM8A6P, SPATA31E2P, RP13-643D4.1, NOP56, AC064853.3, MTND2P4, ARID2,
TMEM156, TNFAIP8, SYT6, TBC1D29P, ZNF658B, NECTIN4, EEF1A1P13, NF1P10, ECSCR, TVP23BP1, RP11-449I17.9, KLF12, STARP1, TEX28, RP11-416K24.1, CTD-2116N17.1, RSRC1, SLC14A2, TLK1, OR51V1, MORF4L1P1, OR52V1P, RP11-622J9.1, COQ6, TEX47,
RP11-456N14.6, CTD-2206N4.4, MOCOS, RP11-476B13.2, RP11-484L7.2, TTC21B, RP11-68E19.1, PABPC1P12, TMEM45B, SLC22A14, RASIP1, SAP130, GINS4, GLYATL1P4, RP11-490H24.5, CELA3B, DYNAP, RP11-296O14.1, APOBEC3F, ZNF586, PROCR, CYP4F60P, PABPC1P7, RANBP17, LATS1,
CHKB, CYSLTR2, POU2AF3, UGT1A7, ZNF14, NFS1, CLDN19, INO80D, ZNF266, RP3-468K18.5, NOTO, UGT2A1, RPL23AP66, LINC02898, OLA1P3, SPDYE21, LPAR6, CASP10, IGHVII-28-2, FAM186A, EYS, MARK2P11, JPH1, SH2D3A, RCC2P7,
RP11-686G8.1, RP11-705C15.2, ANXA4, PABPC4L, ZNF8, RDH10, RGPD5, AC079753.5, ACAP2, GABPB2, USP26, PABPC1P8, NOS3, RPL21P106, KRT18P37, WHAMMP3, ZSWIM5P2, RAB32, AMD1P4, RENBP, CHRNA7, GALR1, SUPT20HL1, SAYSD1, IAH1,
ZNF239, DIP2C-AS1, KNG1, ACTG1P19, VTI1BP4, FAM106DP, HLA-DPB2, BRAT1, LETM2, CLNK, NOX5, XKRYP6, CRHR2, CATIP, APOBEC3G, MOCS3, ZNF648, RNF113A, CTCFL, ST13P12, PRRG4, MICOS10P2, CZIB, GAPDHP69, AC083863.5,
RP11-551L14.4, NAT8B, RP11-286N22.8, NPHP1, RCVRN, AC005336.5, UBTFL11, TMEM87B, SRSF10, DMRT1, ATP8B3, ACKR2, GPATCH2L, SOX7, SLC46A2, TEX35, ZNF300, AMTN, TCF23, CTD-2347I17.1, SLC30A2, KIF22, SLC27A2, PRELID2, SMIM31
